Organism: Mus musculus
Source: miEAA, GO Annotations indirect mature

microRNAs (9):
mmu-miR-17-5p, mmu-miR-181a-5p, mmu-miR-290a-5p, mmu-miR-292a-5p, mmu-miR-3084-3p, mmu-miR-3087-3p, mmu-miR-3110-5p, mmu-miR-3470a, mmu-miR-5125

microRNA set: nuclear pore cytoplasmic filaments (GO:0044614)
